GO term: TRAPPIII protein complex
Species: Rattus norvegicus
Database: Gene Ontology annotations
Description: A complex that functions in anterograde transport at the Golgi and also regulates autophagy. In yeast it includes at least the following subunits: Bet3 (as homodimer), Bet5, Trs20, Trs23, Trs31, Trs33, Trs85. TRAPPIII may include further, as yet undescribed, proteins.
Identifier: GO:1990072
Parent terms: is a TRAPP complex; part of Golgi apparatus
Aspect: cellular component
Evidence codes: IBA biological aspect of ancestor

Genes annotated directly (3):
- Trappc1 (trafficking protein particle complex subunit 1): part of, IBA
- Trappc13 (trafficking protein particle complex subunit 13): part of, IBA
- Trappc8 (trafficking protein particle complex subunit 8): part of, IBA
